Compound: Dihydrocapsaicin
Species: Homo sapiens
Database: DSigDB
Evidence: ChEMBL activity

Targets (4):
- CYP1A2 (cytochrome P450 family 1 subfamily A member 2): AC50 12589.2 nM
- CYP2C19 (cytochrome P450 family 2 subfamily C member 19): Potency 10000.0 nM; AC50 10000.0 nM
- CYP2C9 (cytochrome P450 family 2 subfamily C member 9): AC50 2511.89 nM; Potency 10000.0 nM; Potency 2511.9 nM
- CYP3A4 (cytochrome P450 family 3 subfamily A member 4): AC50 12589.2 nM; Potency 12589.3 nM; Potency 25118.9 nM
